# Pseudomonas aeruginosa infection

Organism: Homo sapiens
Source: DisGeNET, all sources
Class: Disease or Syndrome

Score 0.3 or more (1):
- DCTN4 (dynactin subunit 4)

Score 0.1 to 0.3 (1):
- CFTR (CF transmembrane conductance regulator)

Score below 0.1, mostly text-mined (47):
IL1B, IL1A, CXCL8, IL17A, NLRC4, CASP1, CDKN1A, CSF2, CSF3, CTSS, COCH, RCAN1, FABP5, CXCL1, HLA-G, IGHG3, LAMC2, LLGL1, LYZ, MBL2, MMP12, MMP13, MYD88, PER1, PON2,
PPARG, S100A8, SCT, SLC9A3, SMPD1, ABCC8, SYK, TACR1, TLR4, TLR5, TNF, TNFSF13B, IRAK3, TMC6, IL17C, TREM1, TIPE2, CRISPLD2, ABCC11, TSLP, NLRP3, CD300LF

UMLS: C0854135
